Organism: Danio rerio
Source: FishEnrichr library GO Biological Process 2018
Set type: genes annotated to a Gene Ontology biological process

Genes (14):
- htr2aa (5-hydroxytryptamine receptor 2Aa)
- htr2ab (5-hydroxytryptamine receptor 2Ab)
- htr2cl1 (5-hydroxytryptamine (serotonin) receptor 2C, G protein-coupled-like 1)
- htr2cl2 (5-hydroxytryptamine (serotonin) receptor 2C, G protein-coupled-like 2)
- itpr1b (inositol 1,4,5-trisphosphate receptor, type 1b)
- itpr2 (inositol 1,4,5-trisphosphate receptor, type 2)
- itpr3 (inositol 1,4,5-trisphosphate receptor, type 3)
- letm1 (leucine zipper and EF-hand containing transmembrane protein 1)
- ryk (receptor like tyrosine kinase)
- ryr1a (ryanodine receptor 1a (skeletal))
- ryr1b (ryanodine receptor 1b (skeletal))
- ryr2b (ryanodine receptor 2b (cardiac))
- ryr3 (ryanodine receptor 3)
- wnt5b (wingless-type MMTV integration site family, member 5b)

Set: release of sequestered calcium ion into cytosol (GO:0051209)
